H3K4me3_iPS DF 6.9 (part 2 of 3)
Homo sapiens, Harmonizome dataset Roadmap Epigenomics Histone Modification Site Profiles

Set type: histone modification site profile
Association: gene-histone modification site profile associations by modification of histone near gene in cell or tissue
Measurement: histone DNA-binding by ChIP-seq

Genes, continued:
KCNK15 RHOT1 CFAP52 UNC80 PCCA MRPS35 C1QTNF1 ZNF525 PSMD3 ST8SIA1 KCNK5 RGS10 GPR139 CRIP1 GTF2H1 KHDRBS3 SKP1 CHN2 STPG1 HPS5 RNF170 DIAPH3 MCF2L2 GOLT1A KCNK6
YWHAH YY1 MAP7D2 ATP5ME NACA PRIMA1 FAM199X GRID1 ST8SIA3 CFAP57 CUTC ADRA1A SNORD2 C6orf120 TMEM108 PID1 ZBTB26 ERCC6L2-AS1 FNIP1 PDSS1 PLBD1 FN3K ZNF142 MLX LIG3
CTNS TASP1 SETBP1 FBXO10 BRINP2 SACK1B RGS5 EDN1 ZIC1 PIGX CCDC180 MSRB3 APOM RPS10-NUDT3 BMPR2 COTL1 SLC13A5 SUSD4 CNIH2 PDCD6 LRRC8B DOCK2 MIR3936HG NEU3 H1-10
AOX1 B2M MIR3621 NFATC2IP MTFP1 GPR155 CETN3 RPL36A-HNRNPH2 PDCD6IP GAREM1 ABI2 TTK STRIP2 AGTPBP1 ATP2B2 ST14 MRFAP1 TYW5 MYRF ANKHD1 OGFOD1 ZNF529 UBE2C MYO9A PLEKHF2
TRIM32 PCMTD2 GDF1 KCNA5 ANGPTL4 GOSR1 MBTPS1 TRMT10B TRIM44 HHIPL1 CPE CPLX1 H2AC20 TTPAL VAC14 IDH2 SRPX SPATS1 ZNF197 DGKE MKI67 SPOPL MGLL SH3PXD2A TOP2A
CHST14 DNAJC27 CMC4 RASSF6 NCKAP1 ALG14 TINAGL1 RPAP2 ZNF440 ZBTB49 GLIPR2 ERCC2 TRIM45 NFIA TRANK1 SLC12A6 B3GALT6 GON7 PRR35 EIF5A2 MATK BPGM VPS37C TNFSF12 CCDC124
KIF24 NDUFS7 USP48 KATNB1 KLHL22 FEN1 PNO1 RBM19 PEMT LHFPL5 RSPRY1 PDP1 NEBL RPS28 NANP SEC24B VPS26C RFXAP USP31 HARS2 IQCH CLPSL2 PTGES3 CBY1 MYO6
SH3PXD2B TLN1 PCNX4 LMTK1 GLI4 VPS4A LUC7L3 CDK18 PRTG TMEM267 GALNT13 MPZL2 GALNT6 ATOH1 PTGIS KRIT1 ZNF573 ANO10 FAM168B MSANTD3 ZNF672 NCS1 POLK NXPE3 ZMIZ1
SUPV3L1 ELP6 CCL2 NELFB PRRG1 RAB6D MEGF9 BACH2 SMOC1 ILF2 SEC22A EFR3B CFAP298 ACY1 USP2 SLC25A3 TMEM184C PARP14 CMPK1 TMED1 ZNF677 GPS2 EEF1D LINC00324 AKAP7
DYNLRB2 G6PD GCSH ANKRD50 CLCC1 NT5C1A LAPTM5 GXYLT1 ELOVL2 CYP4X1 LOC100268168 RBM24 DGCR6L SNX32 MBTD1 RFFL BTN2A1 HARBI1 ARHGAP10 HES4 RETSAT RNU4ATAC DMXL2 KIF3B CCDC163
WAPL PHOSPHO2-KLHL23 ZBED5 DNAH8 WBP1 LOC100507250 PRH1-PRR4 GLMP LDHC C1orf210 NFATC2 RAB33A CEP192 CRISPLD2 SAFB2 REV3L NAE1 ADGB RFT1 SLC16A12 POPDC3 SNTG2 SEH1L STAG3L2 DISC1
HOOK1 DDX54 ZNF548 HS1BP3 LY6S-AS1 ST3GAL1 FSTL3 MRPS18A TMPRSS4 SSR2 LARS1 RAB29 COX7A2L ROPN1L ZCCHC9 DCP1A NEDD4 STRN WDR93 TTC13 STXBP4 ERC1 ZDHHC4 SHCBP1 SRSF6
RIIAD1 SLC25A42 PSMC3IP PDCD4 LRIG2 NRDC PSMD10 COBL IFI30 SEC61G IFNAR1 TRAPPC2 ARL16 DIP2C PDS5B JAGN1 NOAZFP OLA1 MIR1247 GMPPB BNIP3 HOXD12 KNOP1 RAD54B MAVS
DHCR7 MRPS12 LHFPL6 CNOT4 SCRN2 HIGD2A SLC30A10 CCDC178 PSMA4 TMOD3 TMEM94 GABPB1-IT1 FMR1 LOC100272217 UBAP1 HERC3 SZT2 CMC2 SNAI3 KIF14 PTF1A TTC28-AS1 PGPEP1 SNX2 RASL11B
ZMYM2 P3H4 DUSP5 ENTPD5 MIR2682 TCN2 SCARB2 ARFGEF2 NDUFAF5 PARP11 TXNRD3 EXOSC1 MXD4 RHOF TEKT1 SEPTIN7 KCND1 DPM1 SMARCAL1 STAT2 C2orf69 GALP GLO1 ZNF627 IDI1
VWA5B2 APBA1 OSGEP CHGB TRIM4 PXYLP1 DTNBP1 SNORD124 COG2 CENATAC ECI2 SCUBE1 HOXA1 PPP1R3G MEGF8 AFDN CIPC BOLA1 SLF2 DRC2 GLDC BNIP3L ARIH1 SLC9A7P1 SETD3
ANO3 ACAD10 LRRIQ3 SLC25A24 HIRIP3 BDNF-AS SUGT1P1 RELCH HORMAD2 TALDO1 LY75 TOMM40 PRR18 CDC37L1 CSGALNACT2 SPIRE1 CHMP1A KLHL34 DTD2 ERCC6L ZNF883 WWC1 PSD3 SLFN5 NFX1
IQSEC3 CHEK2 EME2 PLOD1 NEU1 CCDC66 ZNF182 TLR2 EXOSC2 GSK3B ARHGAP36 ASF1B NPPC HPSE D2HGDH MRPL30 LIG4 TPT1 ASB13 DENND6A SLC6A3 STK33 CXADR ZCCHC24 PRPF38A
LOC646626 SMAD9 PLS1 METTL16 FECH SNORD75 HELQ CDKL5 PENK GDF10 BGN IPO8 ULBP1 RBM41 CD8A NAT9 GPER1 GLIPR1L2 SLC38A7 CD300A DRAM2 PHKA1 NRIP3 MAFB C18orf32
HRH2 ABCA7 RB1CC1 MAP3K9 CCDC169 PNMA2 WDR86 RTCA EPO HMBOX1 NIM1K SPRY3 MAGEL2 MECR CROT LAMA2 BNIP1 GTF2E2 LRRC3 MEGF10 HMGB2 KRCC1 CSTF1 KLK13 DSTN
RGS9BP PRKCB DIP2B RSPO4 NKX3-1 TSPAN2 PIGA ANKHD1-EIF4EBP3 MAEA GPRIN3 CHSY3 TLR5 FAM47E PTPRR CENPBD1P TMEM179B DHDDS CDK11B NR1H2 CREM SMU1 C17orf100 RALB ZNF724 FARP2
CCDC126 PTPMT1 IQGAP2 FLT3 ZNF610 NBR1 IGF2BP3 CYLD GPX7 MIR4707 GUF1 DCDC1 LIMD2 TMEM222 NMUR1 ARHGEF40 TMEM25 MTRF1L CORO1C ALG2 LOC100287042 CTU2 MZT1 DSCAML1 KIF15
BTN3A2 KPNA4 TLK2 SIPA1 TBC1D32 MIR3665 NEK1 STMP1 PLIN3 MAPKBP1 ARL14EP MITD1 ZNF502 SMIM29 B3GNT1 SPAG5-AS1 POTEF ATXN1L GOLGA2 PMEL MLLT11 TXNIP CDC26 VDAC3 NT5E
ZCCHC17 DRD1 ZFAND4 OTUD1 MVB12A EXOSC5 CRIPT TET2 GTSE1-DT SNORD54 RPF2 CCDC57 TIPIN LOC100506368 NSMCE3 ACVR2A ADARB1 RABL2A PRDX6 ELOB ICA1L EIF1AY NKX2-6 LINC00240 STK25
RNF125 SEPTIN10 SRSF10 IL15 SRRD TIMM8B COX16 ZNF658 LRRC23 BBS7 ZFR2 IFT57 ZNF324B SAP30BP SLC31A2 ZNF33A TIGD3 TMEM144 TTC29 MRPL9 ATP6V0E1 TMEM255B SNORD45C CFAP144 ELK3
HACL1 HTATIP2 GBGT1 SCAMP1 TUT7 PALM TMEM106C TLCD1 CCDC90B MDH1 AOPEP SNAPC3 LOC100505622 MYO10 ABCD2 ZNF165 BCAS3 GMEB2 LOC100507462 FBXO7 ZSCAN2 NPM3 MTAP SLC39A10 C1orf174
RNF180 PLCG2 NRIP1 BCL2L10 KIRREL1 LOC100506804 DCTN4 ICOSLG NUP93 THOC1 PARP2 TAOK1 CACNA1C LOC90834 RPS21 ERG28 SPON1 RPL17-C18orf32 PGGT1B ZKSCAN2 CRKL WDHD1 ANGEL1 SNRPF DDX11
CUL3 MGAT2 TLCD3A PUS1 TTC41P EDF1 SLFN12 ITGA2 COL24A1 RPS6KC1 GLB1L2 NKIRAS1 HELB SCARNA16 CEP250 SSNA1 ZNF20 WDR27 APIP SELENOT EOMES PLEKHA2 DHRS4L2 TMPPE ENSA
EFHC1 PMS2P4 CLCN7 RNF187 SLC40A1 TECPR2 C2orf72 HDAC8 HMSD UBAP2L SUPT16H MARCHF7 MED18 USP8 IFT122 LINC00235 RFESD FHIP2B LINC00685 CELSR2 AK1 RBM8A COP1 NMRK1 SEMA5A
HNRNPD EXO5 SRBD1 PLAC9 PCGF3 TTC3 FAM168A CFAP47 DNAJC17 NAT10 STX11 AIF1L ANKRD29 SAMTOR VPS53 PRICKLE1 HSPA4L FTCDNL1 DTX3L PDIA3 CDX2 RANBP9 CARNS1 PLEKHM3 STARD8
RNASEH1 RIMS4 IMPACT LOC344967 AK7 FHAD1 CISD2 PLD1 NUP54 FHOD3 HAPSTR1 PUS7L UBAP2 NT5C3A GBA1LP CCAR2 UBXN2A HENMT1 MINDY1 MAN1C1 MANEA AFDN-DT PLEKHA8P1 CHCHD5 VPS9D1
MIR34B VPS26B ANKRD33B HMGN2 SF3B5 GJA3 DYRK3 SHMT1 CFAP410 ERMARD GIGYF2 ZNF284 ZFP91 CD274 SAMD4B ELOF1 FBXO39 SLC7A2 GDF6 MICALL2 ZNF555 LOC100288069 PEPD XKRX NUP188
AMER1 CC2D1A COPS2 CDIN1 GLUD1 ABHD13 COPS4 VAMP3 ATOSB CAMK1 TCP11L1 KLC1 MAGOH RNFT1 NUCLEOLIN FASTKD2 OPLAH ZDHHC8 MTHFD1 WDR33 PRSS55 CCDC191 VSTM2A UQCRC1 ART5
DGKI TBCC LSM7 RFX6 KCNA4 NT5DC3 KIF13A CD302 FLJ37035 ZC3H14 MAP6D1 PHYHIPL GPBP1 TRMO MIR541 MDH1B APPL2 HAT1 TDRD10 ARHGEF10L LTAP1 PRC1 FOXG1 ARF4 ASAH2B
PACS1 PKN1 OCIAD1 TACR1 MAP2K6 RFX8 RAB11FIP2 MELTF-AS1 DTNB PSMA6 ZIK1 MTARC1 DARS2 CCN3 SEC61B ZNF442 EGFEM1P IFT22 PPCDC CARMIL3 WDR55 SNORD50B TNFAIP1 MICU1 DNAJC28
SYS1-DBNDD2 MPND MMS19 KLHL32 SPRTN ATXN7L1 PRRT2 MRPS2 TIMM44 RBM25 CYB561 MCTS1 ANAPC10 NFKBIB SDC3 TEKTL1 PRMT2IP DNAI7 RPP25L MINDY4 MALT1 GTF3C4 MOSMO SNORA14B SNORD110
EAF2 ACVR1 SLC66A2 CSTF2 TEX9 CD82 TAF1B LPAR4 THBD TAF2 HEXA-AS1 ZNF432 REPS2 CASC2 RFK TEN1-CDK3 U2SURP LEO1 CFAP20 LOC100288846 SLC46A2 POLR3K BRD3OS PARD6B PIANP
ABHD1 CA2 PET100 OGFOD3 QPCT CD177 ZNF350 DDHD2 MRPS14 GJC3 ATP5F1A ZNF804A NEMF MEF2A AMMECR1L FTL GCGR MAP4K3 PCBD2 SWT1 CYBA RAD1 RHPN2 FAH TENT4B
DNAJC9 SMYD4 EFCAB10 TMEM60 JPX MCM8 EDRF1 SLIRP C11orf91 ACBD3 RNF213 PDCL3 MDGA2 TUG1 ST7-AS1 MEF2B BBIP1 TMEM135 DDX23 TMEM87B HDX CASTOR3P RNF113A RPS14 FBXO3
RCHY1 CIP2A DRC1 INA RPL39 LYSMD1 GTF2H5 PRPSAP1 SPRING1 AP1S1 SULT4A1 CLUH EPB41L5 RAP1B ACSS3 MYSM1 WDR35 VMA12 AREL1 ADI1 SKP2 FAT4 PKP2 DCTN5 PHC1
ZNF384 CTSF CHFR B9D2 CHRDL1 ADAM22 PGAM5 CCDC181 ORC5 RBM4 TBC1D15 DNAJC13 VPS16 WIPI1 USP28 SLC18B1 POM121L2 WWOX DSCAM CLXN DCAF4 LRRC49 ZDHHC5 AHNAK2 IFT54
DDX31 SUCLG1 CCDC18 HERC1 MLLT3 HSPA6 FYCO1 IGLL1 GRINA ODAD4 HIP1 SMAD1 FXR2 DNAJB4 ZNF780A ZNF45 TTC27 SERINC1 COMMD3-BMI1 SLC6A1 PIGB SNORD12B SSTR3 ADCK2 EIF3I
SLC15A4 POLR1G PECR KCTD14 SFR1 ZNF501 CCDC82 MBLAC2 ZNF174 EAPP KCNA1 PEAK3 DNAAF11 KIAA1755 CES3 NUDCD3 GPR101 TMC4 KCTD9 HEATR6 PCDHA5 SAP18 YPEL5 FAM151B RGS17
RBMX2 SCFD1 TUBGCP2 GMFB HSD17B14 PCOLCE2 PKIA SNX3 COX6A1 KCTD18 PRPF39 NSL1 EIF2AK3 FGF4 ZCRB1 DENND1A GTF2H3 ARID4B MVK EML1 PCBP4 TUBB2A SH2B3 PPP1R42 ZNF808
SOX15 FLJ16779 PTPN21 MIR155HG ECE1 EPHA3 PLEKHM2 ZGLP1 CRIP3 ADCK1 LLGL1 RILPL1 PPP2R5A DYNLT2B GRM5 WASHC4 SCN1B LCMT1 ANAPC7 EMC4 LOC100652768 HNRNPAB H2AC14 GSAP KLHDC10
PRKAB2 MFAP3L EMX1 ZNF780B GPR75-ASB3 C9orf43 H2BC8 SLC19A2 DLG4 SEC11C EBF4 CPSF1 SLIT2 EIF4E2 BMP2K TSACC C19orf25 FREM2 SPMIP5 AP4E1 ATG16L2 PTPRN SLC20A2 ZNF260 ACOT9
BORCS7-ASMT VPS35L TRIM33 RASA4CP WDR54 ALKBH4 NKAPD1 VTI1B ALDH3A2 CLVS2 LOC286189 INTS13 UTP15 TM9SF3 MAOB EIF5 PARP16 ACTR3 SC5D SNORD45A ZNF79 MIRLET7I NT5C3B CARINH NUF2
FAM184B INSIG2 CD74 PAQR3 FBRSL1 SIDT2 ASB8 STRN3 B4GALNT2 RAX TIAL1 SEPTIN11 RIPPLY3 PIEZO1 NUP210 GTF2A2 TMEM192 SENP3 ZNF132 GALNT5 EIF2AK2 ADAT2 MTFMT GRM6 MTMR12
ZNF701 MTIF2 GPCPD1 STAG3L4 MIR184 CIAO2B SH3RF2 CXCL2 LRRC36 TMTC3 MTFR2 MARCHF3 TTC22 C18ORF21 YIPF1 ZNF511 MED6 SLC25A27 PXMP4 ARHGAP26 PSMD14 RASSF5 LSMEM2 CABCOCO1 CRISPLD1
NECTIN3 RAB27B ANGPTL2 ADAM17 PATL1 IKZF5 MTMR10 KDM4A ABRACL SPEF2 HINT2 PPID KIAA0825 MSH2 ST20-MTHFS COMMD2 SDHAF2 GTF3C1 CYFIP1 ODR4 POLR1F SLC22A4 TMEM130 POLR3E SEZ6L
ANAPC13 CCDC88A CRELD2 ARHGEF11 CD55 DLG1 HILPDA PPIL3 LRRC58 ZFP69B P4HA2 CBFB CLTB ATP6V1H MTX3 TSHR NAPEPLD C5orf15 SLC25A28 KNDC1 HTR5A INTS14 TWIST1 TTC32 PTOV1
DOCK3 LNPEP NEK9 FAM161A RBFOX2 TMT1A JMJD7 NEK4 CYB561D1 SLC30A6 ZNF93 ZNF468 POLR3H ZNF639 MIR301B EIF2S1 HECTD1 FAM201A TMEM229B KCNJ10 CES1P1 FCHSD2 CHURC1 PEX7 ZNF428
ERH IRX6 ATG10 NAP1L6P POLR1A ADRA1D DHX38 AIG1 ZFP62 TMCO1 PLEKHH2 SPIN2B ZBTB16 RPL32P3 TAF5 DLG5 STRIP1 H2BC11 BIK ACVR1C CALM2 SLAIN2 CD72 ABL1 MTERF1
FBXO11 PRDM4 DHRS1 COL14A1 MAP4K5 LYSMD3 RHBDL3 CDK8 APRT MORN2 RNF20 RABGEF1 KIF20B GNG3 PRSS27 FGF12 KLF3 MFN1 FAM86C2P UPF3B ZNF813 RAET1K DUOX1 KAT5 AAR2
DNAAF3 MAP2K1 SIPA1L3 SLC39A13 URGCP-MRPS24 PAM NALF2 IGFBP1 BPNT1 CDC42SE1 DLX1 CAPZA1 PRKAR2A NMU DRC8 PTPN12 CNTNAP2 ZNF491 ZNF697 PJA2 DSCC1 KBTBD4 TMEM139 CENPA TCEANC
POP1 YIPF2 CFDP1 ZNF585B TRMT13 RPS6 HSPB6 MAPKAPK2 DDX19A ZNF691 DERL1 HNRNPA3 TMIE FAM53B PHF10 VSIR SSBP2 RNASEL IBA57 NDUFAF1 STAMBP ARFIP1 ERCC5 TJP2 MTPAP
GPR158 RPL4 TNFSF12-TNFSF13 SLC66A1 PLPPR5 DLEU7 KCNJ2 GNMT DNAJC30 HOMER2 GOLT1B NEMP2 CILP2 GRM7 ZNF618 BBS9 UCHL3 ZNF433 ANKS1A AP3B1 RBM43 EFCAB13 METAP1 PPP2R3C HOXA4
ARHGAP12 C1orf21 TMEM38B CLIP1 SLC34A2 ZNF687 MGMT PRKACA NOL6 CASP8 MIER3 MPP1 COL6A2 ABHD14B MKKS ZNF146 SGPP1 RAP2C DAPK2 HEATR3 QTGAL MYCBP ITPR1 KCNE5 SPARC
DBNDD1 ALKBH1 AFTPH NSUN2 NFKB1 DDIAS CABP1 PGAP6 VWA5A PUS3 RHOBTB2 MFAP3 NCAPH2 SLC25A5 PTGFR TCF24 VMA22 TMED7 SLC9A7 CARM1 RPRD1B RAB28 CDADC1 NCMAP PLXNA4
TMEM87A ATP6V1D VASH1 THAP7 UBXN7 ABCC1 USP34 TSC2 PDCD7 CEP104 OXCT2 LEPROTL1 BMAL2 MARK3 ZNF547 SOCS4 ECHDC1 SYNRG RAB12 FIRRM AP5M1 BSN-DT FAM135A URGCP MRPL41
HDAC6 SLC44A3 NDUFV3 DGKD CASC3 MLF1 ATP6V0A2 LMBR1L TRPM2 FKBP15 CWH43 PTGFRN ZNF382 CDIPT FBXO33 TIMM21 LINC02716 CCDC83 FAM86EP FRMD4B RPA2 NTRK3 LPIN1 ZNF180 POLD3
TCP11L2 ABHD14A-ACY1 DPY19L4 HARS1 TRIM65 POLR2J4 SPAG5 ZNF331 ARHGEF3 EIF3J CS PKP3 ABLIM2 NOL3 WDR72 RPAP3 MIR484 AQP5 ADAMTS8 DMAP1 THAP2 MIR200C NOL10 CPEB4 ADRB2
MATN3 CDC27 FLYWCH2 DAP3 GLOD4 NSA2 MCMBP ZKSCAN5 MIER1 PSMD9 ZNF740 PTBP2 ABO YPEL3 SNHG8 ZDHHC23 SCRT1 SCFD2 CEP44 IGSF9 LYRM4 RTN4R SLC6A20 DICER1 IGF2BP1
VPS50 TSR3 NOL4 BICD2 USP15 FBXL19-AS1 ZNF226 SNX30 PLA2G3 DDX6 ZNF746 CDK9 IRF8 FKBP9 FBN2 SAV1 RP9 CHRNA9 GPC2 RBM7 ACCS NPL GLG1 GET1 STAMBPL1
ASXL1 SPRYD3 HSPH1 LOC728392 RTN4RL1 PRDM14 NTS PBLD MSL1 ZMAT5 PHF19 DGAT2 CARD19 GNPTG ELOVL3 KDF1 PI4KB BBS5 ZNF148 SPTSSA ABHD12B NINL ZNF763 AIMP2 SNCAIP
SMTN MINDY3 THRAP3 ZNF74 CREG1 CACTIN-AS1 DBF4B ZBTB20-AS1 USP42 POU4F2 PHYHIP OSGEPL1 PDXK ENHO ARL5C SHC2 CYFIP2 NPM2 EIF2S3 SCRT2 THNSL2 LOC100130987 RDM1 FYN PWP1
LOC100507053 MAP3K13 LOC644554 ZFAT ZNF83 RGS9 EDC4 CAMKK1 TAMALIN TMEM229A ANXA5 CASP8AP2 ZBTB8B AKR7A2 SLC43A3 CPNE4 BEND5 SPHK1 TSPAN6 PFN4 CLDN1 SLC20A1 LOC100289495 DOCK5 PEX3
PPP1R26 NDUFA12 ALDH1B1 FBH1 CA12 GATAD2B RANBP2 BCL11B GPR6 HLCS NXNL2 SPATA2 PRKD1 TRHDE NFKBIA PPME1 PIM2 EXOC8 PGAM1 INSYN2A SRPK2 ARHGAP18 ASH2L IFFO2 DHX36
LPCAT4 ABCC6 RBM18 IDH3G MAP1LC3C NUCB2 ISCA2 ZYX ATP5MG HRH3 HEMK2 CNOT6L ST8SIA5 JAK2 EFNB2 GGH DAGLA ST8SIA4 TOP3A USPL1 RETREG1 BAG4 EIF4ENIF1 PM20D2 ASPH
PKD1 PSMA2 MRM3 ARSJ ATAD2B PRKCA FANCB SCGN BNIP2 CSPG5 PPP1R14B CEP89 UBXN6 SAT1 SLC9A1 BCKDHB TOGARAM1 GCC2 PLRG1 SUGP2 DHX40 IARS1 ESRRG THOC7 SLC60A1
SLC25A15 RASA4 MSRB1 COPS7A TMEM160 GFAP PFDN4 CERS5 CIAO1 WDR89 CCDC43 ZFAND2A PPP1R21 FLRT3 EPHB3 MRRF CFAP91 ZNF84 MIR4664 DNAH6 ORC3 ZC3H7A ENPP2 TBC1D1 MAP3K11
RFX3 NRG3 PRELID2 SPR ITGB4 OSER1 KIAA1586 RNF122 KIAA0319 JRKL TBL3 LOC644656 EMC2 SULF1 COPG1 B3GNT3 R3HCC1 PPP1R13L REL RXFP3 INO80 ATP9A CENPQ PCSK6 SDK2
NDUFA2 ITPRIPL2 RELL1 LDHD JAZF1 RETREG3 KIF5C GABRE ZFP2 RTL10 PCDHGB1 PSPH UGGT1 STXBP6 PRMT3 CCDC8 MIR4522 LTBP1 LUC7L2 VCF1 LHX4 IKBKB RPL26L1 LRIG3 DEFB1
NARS1 LMAN1 MIR3124 TRAPPC2L WHAMM ZNF22 DISP1 PURB DEPDC4 DOT1L PAK5 INKA1 RYBP AARSD1 AGBL3 DNAL1 APEX1 CYRIA SMG7 ZNF782 RPP38-DT SUGP1 FAM20C ZNF337 UCKL1
TMEM131 EPB41L4A EBAG9 PCGF5 ZNF35 FUZ CALHM2 ARHGAP24 DARS1 DIRAS2 MIR302D GADL1 ANKRD45 LAP3 COQ8B DYNLRB1 BMP3 IRF6 DCAF1 ENO4 MGAT4A ZFP64 ITPKC DLGAP5 GRIN3A
LIN9 BMPER CTSO XRCC6 TTBK2 DNAJB2 ZFYVE1 EID2B CCDC81 HTRA2 BBOF1 TMEM240 IMPA1 ZNF670-ZNF695 BEX4 MAK PRPF4 CHAF1B EVI5L IFT81 CPSF4 SNX14 GLRX5 ATP8B2 HOOK3
PRKRA NGDN RGP1 RFC1 GOLGA1 MED20 DSN1 ANKDD1A TRMT5 SPECC1 ZNF57 ZNF790 PLAGL1 CA5B NXPH4 SCN3B CPVL TOB2P1 WHAMMP3 PMM2 NEURL2 DENND2C MIR3917 SCUBE2 ISM2
TPMT ERO1A LOC100288974 LRCH2 SRD5A1 KRT10-AS1 ATP6V0A1 CACNA1D ZBTB21 UBR7 CENPK LOC283922 ATAD3B FAM86C1P NRXN1 MSL2 ZNF112 NPAS1 ZRSR2 IFI27L1 UBE2Q2P2 OAF CDH9 XK FKBP1B
ACSL1 PPHLN1 SYNPO2 TP53INP1 GAB3 GABBR2 LINC01465 MTRF1 ATP5PD ZNF578 RBAK-RBAKDN ZDHHC13 MYL12A TMEM167A CACNA1A NCBP1 PVT1 CIMAP1D ZNF189 TRAPPC2B BCKDHA SLC2A12 PALM2AKAP2 ELAC1 DNAH7
ZNF649 NIT1 WDPCP IDNK ANKRA2 KCTD13 GEM ADGRG6 ZMYM4 PMM1 BPNT2 ZNF250 NDUFA13 LRIT1 PRKAG1 BTG3 GCM2 KCNIP2 FAM47E-STBD1 KCNE3 S100A11 FIZ1 HEBP2 NETO2 APOC1P1
PACSIN3 MYBBP1A DPYS DBX2 NTF3 ARMH4 CCDC51 PTK2 ABCB7 ZNF454 TBL1Y CAMLG TMEM161A CLTC FAN1 CRTC1 ABCB10 TAOK3 PRR13 NACAD RBAK PTH2R UVRAG ZNF214 TGFA
HSPA7 GPATCH2 ITFG1 ABCA17P CMPK2 PPIA DACH2 CFAP61 ADD1 LINC02249 REXO4 LRRK1 BMAL1 RNF32 CLVS1 SEMA6A CMTM4 HEATR1 GP1BB MRPS15 RPS7 FASTK ADAT1 TMEM219 KCNS3
RABL6 MIR423 ZNF738 ZNRF4 AAGAB NUBPL FPGT-TNNI3K DNAH10 IRAK1 TINF2 SCRN3 DNAJB11 DENND5A PLPPR1 RASGRF2 LOC494127 SMCHD1 PIGZ MMD2 RASSF8 RAPGEF4 RARS2 WARS2 ARK2C TRABD
ZCCHC7 KCNQ1 SLC25A21 MSTO2P KIF18A ENDOV ZNF263 LOXL4 RANBP10 SKA2 FBXO25 GMDS RPS25 ZNF684 LOC100130673 WNK4 EIF3K SDK1 EXOSC7 BTBD9 SDE2 IKZF4 MDGA1 RPS27L CARNMT1
SLC51A SPRYD7 PDZRN3 ABHD17B ZNF600 ACOXL EIF4EBP1 PLEKHB1 SNAP47 MRPL49 ULBP3 SENP7 CSTPP1 PDRG1 PASK ZNF614 LINC00336 PAK2 HDAC7 HMGXB3 SSX2IP ITGA11 SERHL GRAMD2A H2AZ2
XPO5 RFXANK CCT7 CFAP161 LY75-CD302 RAB11A TBCCD1 PRIM2 MIR320A LRRC75B DAW1 KHNYN ARHGAP27 VPS26A SLC22A31 NDEL1 CAMK2N2 SGTB BTBD7 TNC FAM149B1 CNOT1 CFTR YJU2B WDR82
UBE2Z NUMA1 ZZZ3 DPYSL5 CDKL2 RHOV RWDD3 KCNT1 GNPDA2 GSN QSOX2 YPEL2 BACC1 NUP85 CCDC97 LOC100270746 EFCAB7 IMMP2L SLC9B1 NUB1 CPEB3 ACADSB GSS STX4 RAN
ANKRD26 FRZB LRP3 MIR219A2 CEP83 HAUS5 SBF2 COQ9 KRTAP10-2 TNKS2 C9orf163 HOXD8 PPP3CB ARFRP1 CCDC137 TEX261 CLYBL SEMA3A RNF181 C9orf50 ZSWIM3 CPSF7 STT3A WFS1 PSMD13
AGTR1 PIAS3 SPICE1 VPS13C TSLIG3C P3H1 LGR5 COQ4 FAM53C DCAF11 TECR PDZD7 HTT DUSP4 CPNE2 FOXB2 POLQ MEIS3 NAA38 TRIM35 PCDHGB6 SLK ZDHHC12 NRBP2 CLEC2L
FEZ1 CCDC121 RTTN MAIP1 SNRNP25 SLC39A3 WDR91 SSH3 CDKN2D STK16 SH3BGRL2 IL1RAP THNSL1 POLR3F CCNDBP1 PSMG3 ZDHHC3 AKAP8L ERAL1 CXCL14 SLC49A3 GLMN TAMM41 HS3ST2 CATSPERD
SLC37A2 PFKFB4 RET FAXC SLC30A9 ELAVL3 ACP2 PTPN23 FAM241A HCG11 GOT1 OFD1 DNASE1L1 FANCA NAALAD2 KCNH1 LOC145837 FCF1 FRAS1 ERP44 ZNF611 PCP4L1 MARCHF5 NIPA2 ANKRD44
RPL9 MRPL55 LPAR3 SHOX2 H2AC8 FUBP3 SLC2A13 SNTA1 TUT4 PLEK2 UNC93B1 COG7 AHSA1 INTS4P1 PRRG4 METAP2 DPYSL3 NDP TRMT112 BCL2L13 PTPN11 PRLHR APBB1IP ACOT7 TLCD2
TPRG1L NDUFA1 PHLDA3 HAX1 COL25A1 UBL7 DFFB PLK4 SLC30A3 ETFDH NEK11 ZNF707 ARPC4-TTLL3 TMEM127 PIP4K2C BNC1 SGO2 SORCS1 TNK2 LRR1 PPIEL RNPC3 HBS1L CENPO RIDA
PTGR2 S1PR2 DDI2 AP5Z1 KIF2A RTN3 ATP5MC1 BUD31 METTL23 ARCN1 CDCA2 HRAS MBOAT2 ZNF135 MAPKAPK3 STARD10 SLC31A1 PPP5C FAM50B MAP6 ZNF425 BAP1 TEX10 CFAP58 SUCLA2
ERCC8 ATP6V1G1 SLC35D2 UPK3A PTDSS1 ARIH2OS ZNF25 COX5A TRPC4 ACP6 EPB41L2 ASAP2 PDSS2 ACER3 SMIM8 GLRB TOR3A PKMYT1 P2RX2 PLPP4 LACC1 TPM2 CLHC1 FKRP CROCCP2
ZNF438 AFG3L1P SNORD46 ZNF726 NUDT16L1 ANKRD46 MPI ARL2-SNX15 LPP LAMC3 CEP41 CARD8-AS1 CHD6 NOD1 ZSCAN25 SH3GLB1 DHRS4 GDI2 CEP57L1 WTIP ACO1 ZER1 ZNF140 SNHG1 MIR1470
SEZ6L2 MEOX2 LYL1 MUL1 SLC12A9 TGS1 NODAL TIMM17A PPP1R3D WWC2-AS2 SUPT5H CDK19 IRX1 SFT2D2 SLC22A3 UBE2J1 IAH1 LBX1 ZNF233 SUMF1 POLL TMEM45B RPP25 FCHSD1 PPFIA2
PIP5K1B MYCL VPS25 FGF14-IT1 ZNF665 CSDC2 GPR161 MIR4658 CD109 ZMYND12 DPY19L2 TEKT2 SETX CHST3 CDK11A SFMBT1 GSTM4 IFT88 SOWAHC PAQR9 BROX DERA SOCS3 VTA1 CD58
CCDC138 PLEKHJ1 LDAF1 CD47 NPAS3 SUPT4H1 STAG3L3 PIK3R3 ETV5 F3 MFSD11 EAF1 TYW2 DLL3 ALDOA SNORA7A NFE2L1 ZFP14 STK39 TROAP PRELID3B COPB2 QNG1 TSPAN14 DDX47
BBS2 POLE3 SNRK SLC5A6 SH3RF3 UBP1 FCGRT XPR1 WDR53 MAPK1IP1L KCNMB4 ADAMTS14 RAB11FIP5 ABAT CRYGD SNAI2 ST7-OT4 CAPZB EEF2KMT C8orf48 GOLPH3L OTUB2 PHETA1 TMEM50B POLR3D
KCNV1 LOC100506207 VEGFC KIF9 DROSHA VGLL3 CYP51A1 CARD11 GCH1 SEPSECS ZNF792 TMEM214 IFIH1 DPY19L3 MIR4453HG SLC10A7 MRPL57 RFC2 JMJD7-PLA2G4B ZNF252P-AS1 AKIP1 GLRX KATNA1 MICU3 ANKRD18B
